# mmu-let-7b

Organism: Mus musculus
Source: miRecords validated targets

Validated targets (1):
- Mtpn (myotrophin): PMID 15806104
